GO term: phosphatidylinositol dephosphorylation
Species: Candidozyma auris
Database: Gene Ontology annotations
Description: The process of removing one or more phosphate groups from a phosphatidylinositol.
Identifier: GO:0046856
Synonyms: phosphoinositide dephosphorylation
Parent terms: is a phosphatidylinositol metabolic process; is a phospholipid dephosphorylation
Aspect: biological process
Evidence codes: IEA electronic annotation

Genes annotated directly (3):
- CJI97_004640: acts upstream of or within, IEA
- CJI97_000505: acts upstream of or within, IEA
- CJI97_004718: acts upstream of or within, IEA
